Organism: Homo sapiens
Source: Harmonizome dataset TISSUES Text-mining Tissue Protein Expression Evidence Scores (part 1 of 2)
Set type: tissue
Association: protein-tissue associations from automated text-mining of biomedical literature
Measurement: association by text-mining

Genes (6710):
REN ALB ACE PTH DNAH8 AQP2 INS CST3 NPHS1 TGFB1 LRSAM1 NPPA SOD2 FBXL20 LCN2 CD79A CAT FN1 ALPL ALPP ALPG AVP CABIN1 GPX1 GPX4
GPX5 LRP2 NPHS2 B2M FGF23 AGT WT1 GSTA1 GSTA3 GSTA4 GSTA2 PKD1 NR3C2 KNG1 HAVCR1 GOT2 DECR1 GGT1 KCNJ1 SLC22A6 UMOD KL EDN1 SLC22A8 MGAM
CCN2 GOT1 TNF IGF1 CCL2 CASP3 CDH1 AKT1 ABCB1 SYNPO NOS3 MTOR ACE2 SRC LYZ MME GSR VDR TJP1 ADCY2 AKR1B1 PKD2 MPV17 GLB1 CUBN
PAX2 IL1B DAO HLA-A CASR WNK4 CD2AP CD4 HMOX1 TF CALCA HLA-C PKD1P6 GLS TRPV5 SGK1 SPP1 ICAM1 CYP27B1 IL6 PCNA KYAT1 JUN AVPR2 AQP1
EDNRA CRP GLS2 AGTR1 EDA HSPA4 PTGS2 PTHLH LAP3 TP53 THY1 FTH1 HSD11B2 SLC12A1 NR3C1 SLC12A3 CSN1S1 ATP11A ACP3 GCG MPO CYP2B6 AGXT SERPINE1 AQP3
SLC26A4 FTL CLCN5 ST8SIA2 F2 BMP7 STX2 EPO TSC2 PLG SMAD2 CALM3 CALM2 CALM1 CLCNKB PLA2G1B COL4A3 DPP4 PKHD1 BAX ACTN4 ALAD ATP6AP2 OPTN UGT1A9
PPARG SCNN1G NPR1 ANPEP MMP2 FBP1 ABCC2 GLA ADM WNK1 RNASEH2A NHERF1 HNF1B SCNN1A ACTG1 PDGFB GUSB ACTB UGT1A1 GUCY2C SLC34A1 CLDN16 PRTN3 GATM NOX4
SLC9A3 SLC22A2 OCRL RAC1 UGT1A8 CD44 SLC3A1 RAC3 PPARA SST TALDO1 CYLD UGT1A4 G6PC1 EGFR RARA SMAD3 UGT1A10 MB CDC42 UGT1A7 PDXP CFTR CD68 SLC35A2
STX1A VHL TRPC6 PPIG UGT1A5 VWF SLC4A4 ABCG2 ODC1 POMC FURIN G6PD TLR4 CALB1 DPEP1 ABCC4 AR MMP9 EZR NEDD4L VEGFA CHRM3 TIMP1 TSPO F3
HRAS SLC14A2 GAPDH MET CLCNKA IFNA1 CYP3A4 FOS HIF1A CTSB UGT1A3 CA2 IL2 SMAD7 KIRREL1 SLC22A1 TRPM6 BSND KLK1 IL18 SLC22A12 VCAM1 GGT2P CYP1A1 SCNN1B
GDNF LEP HSP90AA1 ENPEP HGF DNTT C3 NT5E CAV1 ESR1 SLC5A4 PLEK OCLN CYP2E1 GSTM2 COL4A5 F8 IL2RA STAT3 TRPV6 TTR FGF1 FLCN JAK2 SLC7A9
CTSD SLC2A9 INSR PKM SLC47A1 ANXA7 AMBP EMP1 CFH APOL1 AHR ABHD14A NPPC TLR2 PIGR NPR3 ANK1 EPHX2 PDPN SERPINC1 APOE ABCC3 TAP1 AQP4 PRCC
FGF2 LPA RGN HSD11B1 ERVW-1 SIX2 DDC RHBG SORD NFAT5 HLA-B PKLR ENO2 PTGS1 SYCN SLC2A2 TFE3 EPOR HNF1A PRL HK1 ANXA5 KCNQ1 CD46 TIMP2
HAMP PLAT PTPN11 PLAU MAPK8 SLCO1B1 SALL1 TSC1 LGALS7 CYP11B2 CTSS CCND1 NOS2 HBA2 ARRB2 PIK3C2A DDO ADA CDKN2A CD34 ADRA1B ATP4A STC1 CLDN7 SERPINB7
B3GAT2 VCL RHCG UGT2B7 SLC22A11 PAX8 UGT1A6 TREH KRAS OSGEP MYH9 PDZK1 LDLR TFRC TRIAP1 HBEGF ATP12A HNF4A SDC2 TBK1 FAH BGLAP COL4A4 NPHP1 GHR
IGFBP3 ABCC8 HBA1 ILK CP CXCL8 PARP1 SLC5A2 GUK1 SLC34A3 HSPA8 PC IGF2 MAPK3 NHERF2 GSS EYA1 CD55 IL10 PTPRO EGR1 POR KRT7 IGFBP1 KCNJ11
CR1 THBD ZHX2 CASP8 LGALS4 RET ATP6V1B1 CLTRN UTS2 ABCC1 CLDN1 LATS1 BDKRB2 PLA2R1 CDKN1A MIOX TRPV4 CREB1 GNAQ FOXP3 SUCLG2 ADRA2B PHEX ABO CYP1A2
ACMSD NPY FGD1 SLC2A1 CASP9 SERPINA4 CDH16 ADRB2 ITGA2 FH AOC3 ERAS GRB2 STAT1 GJA1 BCL2L1 SLC4A1 SLC8A1 FASLG NPPB FDX1 MAPK14 EDN3 CYP4A11 GPX3
MYD88 KCNE1 DCN AKR1A1 TXN SEBOX MDH1 MGP AAAS ACHE LCAT NID1 CTSL SDF4 SLC6A19 APOA1 IL1A MDH2 SELP CDSN CFP KCNMA1 GRK2 FRY THBS1
PTGIR NFKBIA HMGB1 PIGA MSN CYCS SLC22A9 KLHL3 RHO CA9 STK10 MX1 CTSA RDX NEDD4 APOB TRPV1 DNM2 CTNS P2RY2 CARD17P RENBP DIO1 CALCR CYB5A
ACKR1 NQO1 EIF2AK3 HSD17B6 M6PR SMARCB1 PTH1R OGDH PRKN MEP1A MEP1B TICAM2 CYP2D6 INVS AQP7 MMD SELENOS CXCL10 SLC13A3 ARSA CLEC3B FLT1 ARRB1 SP1 GC
GLUL HPGD AGER NGF PTPN3 PXN CD59 MLX NFE2L2 ADRA1A ENGASE C5AR1 S100A4 TNFRSF1A SAA1 BCHE HPGDS HLA-E LGALS3 FOLH1 CDK2 ADRB1 SCARB1 COMT IGHV3-30
PTPA KCNJ10 SPG7 SRMS CANX PTPN12 TJP2 ADRA1D CA4 DDIT3 LCK TFEC LAMB2 CYP2J2 LY96 RAMP3 TGFBR2 NLE1 PTPRD PRSS8 TH SLC11A2 ASS1 NOS1 MATN3
CALCRL PTGDS PREP FXYD2 CD40LG HPR SLC9A2 RAMP2 ACKR5 SLC9A1 NOTCH1 TAC1 ADRA2A RCHY1 ZNF135 SLC49A4 MECOM TLR3 TINAG XDH S100G HMGCR FDXR ARF6 MICA
PGF MRPS7 CRYZ PGC MGAT5 PTGER4 ALPI APRT MMEL1 CCR5 HOXB7 LOX SLC10A2 SLC26A6 CYBA EDNRB TGOLN2 AQP11 AFP BCKDHB SIRT1 NF1 SLC26A1 HP ANXA2
LAMP2 TSHR SEPSECS BGN FYN SLCO4A1 SLC34A2 MN1 BCL2 ERBB2 LMX1B FGFR1 SLC26A7 KLF10 SLCO1C1 AQP6 RAB11A ABCC6 SERPINB1 CYP24A1 PRLR ADAMTS13 AHSG ELANE LPL
CCR2 CBS STAR NR1H4 IRX2-DT KCNJ16 SLC6A7 IL4I1 APOM TST PIGN DCPS RAC2 SLC6A1 PTEN KCNJ2 IDH2 ABCA1 TNC DCLK3 SLC13A1 PDGFRB PAH GNA11 CYP2D7
GP2 GNA15 NPTXR TG TNFSF13B EPHX1 TPMT SLC22A10 SMPD1 CTH SLCO1B3 DLL1 KCNJ3 H3-3B H3-3A CYP20A1 SELE IAPP CGN TRPC3 H3-7 KCNJ8 SLC9A5 MBTPS1 HSP90B1
SLC1A5 ADORA1 COL4A1 OPLAH PLD2 OPRM1 CD40 CYP3A5 IRS1 TRPC5 MIR192 DCT CBL CTNNB1 SMUG1 GAST RAB1B PRB3 IGF2R CYS1 RAF1 PDE4A GNAS BDKRB1 YBX1
NEK8 SLCO2B1 OAT HAO2 NOX1 SLC9A9 MPST NPHP4 CFHR5 PLCE1 ATP6V0A4 RAMP1 SLC26A2 IRF3 ASL GSN MAPK1 CALR IGF1R AP1M2 SLC9A6 GYPC SLC7A7 TGFBR1 KAT5
SMAD4 MMP7 DNASE1 LHCGR SYP NFIX TRPC1 TLR9 CS HDAC9 SHPK PRKCSH ATP7A SULT1A1 RRBP1 KEL VIP CCL13 KYNU FCGRT ARF3 PRDX5 TBXAS1 NFIC CBLIF
F5 CXCL1 EIF4EBP1 CRK BMP4 CTLA4 CHKA OFD1 TRPM7 PKN1 PTPRU EEA1 CAV2 WNT11 HEXA CTSH MIF GNRH1 SERPINB6 OTC UBE2S SLCO1A2 ANGPT1 LAMP1 PARD6A
CDH2 CYP2C9 CLDN19 SLC23A1 ADD1 CMA1 GSK3B CNTN1 MAOB CYP21A2 CYGB FGFR2 FOXD2 MAOA B3GAT1 NPHP3 ATP1B1 CDH6 MDK TAT SPHK1 NCAM1 GZMB IGFBP2 SSTR2
CITED1 PDGFA GLO1 RAP2B GCLC RXRA CCL5 ARF1 SLC20A2 CDKN1B SCARB2 PROS1 ARHGEF12 HADHA CA14 IFNA2 DHFR CDK4 GHRL SLC3A2 DUOX1 GRK4 PLA2G4A IDUA IL4
UTS2R HPSE RPS6KB1 EEF2 KCNJ12 SLCO4C1 P2RX7 HBB ADCY6 GATA3 DAG1 NECTIN1 ACOX1 GLP1R SAR1A PSMC6 HAS1 PODXL AMACR ACO2 SLC10A1 TNFSF10 SULT1A4 PFKM APP
SLC22A3 SH2D3A CCK NFIA SERPINA5 CHGA LEPR CLDN4 SLC4A8 SLC2A6 HBD PTPN1 GCGR NR1I2 PGR HLA-DRB1 AQP5 CA12 HADHB EIF2S1 TFPI SLC22A7 SLC14A1 SLC13A2 TGFB2
IFT88 SCN4A THPO NSF NTN1 SLC15A2 KDR CYP1B1 RIGI LTF REL CYP4A22 MMP14 GRM1 CXCL12 FCGR2A KCNA5 SLC29A1 DUOX2 CSF2 DDAH1 ANG AIRE RAB8A NLRP12
TLR1 CTSC IFNB1 HPX MMUT NAPSA TBXA2R AMD1 WNT9B PCLAF FSHR CCKBR PRF1 CLU NOTCH2 CD36 PDE5A NPS MMP1 TERF2 PI3 TRAF3 POLI JAG1 SRY
TUBA1A AGTRAP SAA2 F2RL1 RDH11 AMY2A CSK HNMT AOX1 GRP HLA-DRB4 CYP2A6 SLC47A2 SOCS3 NPEPPS SERPINH1 CLDN14 PLCG1 SERPINA6 NTS RCCD1 ESR2 HAO1 SIX1 SH2D3C
INPP5A SCN5A MUC1 GUCA2B LRPAP1 NTSR1 LDHA GBA1 INSRR ATP2B4 ADRA2C NOTCH2NLA SLC39A8 ANGPT2 CYP4F3 RARS1 GNRHR PTGES MKS1 MAP2K4 ADAM10 LPO CREG1 TLR7 NFIB
BBOX1 CXCR2 SLC26A3 CLDN8 F9 MYC DDOST TRH SAT1 SREBF1 FUT3 COX5A PER1 LYVE1 TLR5 MAP2K3 SGK3 JAK3 SERPINF2 TNFRSF1B MTR MAP3K12 MEPE SP6 HSD3B1
NLRP3 ECE1 BIRC5 SLC22A13 MAPK9 ATP7B MAPT ACTA1 CCL3 NR1I3 SRPRA GRIN2A PROM1 GCK HSF1 INPP5E EPB41 NGFR TYR APCS PER2 PYY AP2M1 IL1RN CD24
CUL3 MAP4 COL1A2 NES FLG SLC28A1 PLD1 HPRT1 SLC12A2 SLK RAPGEF1 FUT4 ITGAM PRKD3 DSP ARSH SEMA3A RGS4 ISG15 STX3 WNK3 DDX21 PYGB MST1 DBH
PYGL SHH TSG101 GGT7 ADAM17 TXNIP RNASE1 EPHB2 PVALB RELA KIRREL2 MIR21 PYGM TNS2 CA3 CFB ETV4 ITGB3 ALAS1 CDIPT APAF1 HEXD HSPD1 PRKD1 F2R
CYP11B1 CHPF LIG3 TRAF6 CXCL9 SLC2A5 LYN LMAN1 DEFB1 WTIP ETS1 DICER1 TNFRSF12A PPARD MAP2 GGT6 GFAP NRP1 MYO6 CXCR3 SCGB1A1 CYP4B1 TDO2 CCR1 KCNA1
DES TRPC4 GJA5 HEXB XPNPEP2 CRYAB NRAS CLEC2B GGTLC1 MLANA RICTOR PCK2 PBRM1 RAB5A CD19 RB1 GH1 NDUFAB1 NCOA1 CARS1 PRRC2A PSEN1 PAK1 SOD3 MBL2
SIK1 ITGB1 CD86 RBP1 MTHFR UBE2H CA6 LGALS1 SMURF2 ARNT OXTR FADD GCNT1 RALA GGT5 PTPRC MARK2 MBP CMIP EPS15 KMO CAST SPARC CD9 ATP2C1
MOGS OXCT1 FUT2 TMEM67 TLK2 MT2A MDM2 PDGFD F7 CEP290 ADSL DAB2 EDN2 P4HB HLA-G CDKN1C FES AHCY SYK DMBT1 SLC6A20 KLKB1 COL18A1 KRT18 IGLL1
GAD2 GCNT4 VIM COG2 NAGA HAAO EGLN3 HBE1 KRT20 PPP2CA BEST1 TSKU JAK1 TRIM37 RBSN SLC29A2 SUPT20H DLG1 CALB2 PTGIS CPM NUCLEOLIN EXOC5 B3GALNT1 TCF21
TCF3 CNNM2 CENPV GM2A KLK3 SHMT1 GSTP1 GPT ACP2 CD80 IRF1 ITGA4 GCNT2 DDR1 GGH GPI IL3 ITPR3 SLC16A2 APLNR SSTR1 PPT1 CLCN3 KEAP1 CYP4F2
TTK ACADM VASP FGF7 ERF ARNT2 KRT8 SLC4A9 TIMP3 OGG1 FOXI1 PPARGC1B AMPD2 IVL PCK1 APOA2 SLC15A1 RGS2 SLC26A11 RHAG IFNG MRC1 DPT KAT2B ABCB11
PIDD1 KIF3A TCN2 DLD FHIT SLC22A5 DDN PAOX PTER MPIG6B SREBF2 FGFRL1 ITPR1 HSPA5 ADCYAP1 FKBP4 CES1 CXCR4 MAL PRNP FXYD1 TJP3 GLUD1 LECT2 PLCD1
CD99 BECN1 TYRO3 SLC5A1 HAND2 PGRMC1 TNS1 GGCT GATA2 CXCR1 DCTN1 PTS GJB6 CRAT VPS33B NKX2-1 HTR3A EWSR1 FCGR1A CLDN3 GZMM BACE1 AGXT2 PSG5 UCP2
EEF1A1 NCCRP1 LCT MCF2 CTRL ELAVL1 PEPD NEK9 TGFB3 HDC ITGB2 CLEC10A APOH BHMT GALNT12 CLNS1A PSEN2 UBE2K CD5 SNHG12 GNS XBP1 RHD TMEM216 GRIA1
ZMPSTE24 CYP2R1 LEF1 MYO5B MX2 TRPA1 FOXM1 QPRT TXNRD1 MCM8 HTN3 ANK3 ASGR2 SDS SULT2A1 HAS2 NOD2 SLC6A2 CSF1 SERPINB8 ABCB4 CXCL2 ANXA1 AIFM1 MAP3K5
TOP1 SELL SULT1A3 XPO1 CTNND1 FST SLC26A9 PTAFR CHRNA4 FBLL1 TPM1 JADE1 SOCS2 HSPA1A SLC5A3 AGTR2 KMT2A ZEB2 RAG1 CYP2A13 GGACT ESRRG STAT5B ASGR1 STAB2
SLC6A4 SP100 GAL3ST1 FXYD5 SPTB XPNPEP3 FOLR2 IL17A P2RX1 MGAT4C HFE SLC29A4 JUP FBN1 RBPJ GP5 PPY WNT3A GAS6 CREBBP P2RX4 TGM2 PCBD1 FRAS1 CDK5
GRPR NHERF4 PNMT ST14 ATF4 COL4A6 SSTR3 GDF15 TBP YWHAB GHRH ESPN KIRREL3 PSAP APPL1 SDHB RPTOR LDHAL6A IFNA17 HAND1 IGSF5 CA5A GAA MYO1E THRB
LHX1 MPV17L IDO1 MYOC ASAH2 GSTM1 ADO CD151 KLRC3 BMP2 DAXX CUL5 AQP8 CLEC3A NEK1 C3AR1 CYP2C8 AXL FASN BCAT2 YY1 SSTR5 ENO1 IQGAP1 ATIC
MYLK CBR1 YME1L1 RXFP1 FECH TNNT2 ISG20 ARHGDIA ESM1 PPP3CA TERT TRHR AOC2 RIPK1 EIF4E ITGA2B P2RX2 PCSK6 RRAS PON1 EVL GFER CPB1 EEF1A1P6 PATJ
ADK GALNT3 CNOT2 MMP3 EIF4G1 IKBKB SLC4A2 GK FOXP2 TNFRSF11B ALK AP2B1 MAP4K5 AGA RPS6 CDK1 RRM1 RHOB COL1A1 UGT2B4 KRT19 EGF TLCD3A INF2 ATP6V0A1
CYP4V2 DPAGT1 KNTC1 HPN SLC7A8 XPNPEP1 FMN1 PF4 SS18 ADIPOQ HDAC1 ACY3 GRIN2B PTMS RHCE PLA2G2A PRKG1 GLUD2 PPBP MEFV KCNK10 SLC22A20P HRH2 CAV3 GPANK1
GCDH UGCG LAMA5 CA5B ATF6 TFEB WNT7B PRCP ADM2 HOXD11 PRODH KHK ERN1 ALOX5 CNR1 ARPP21 NDUFA5 THOP1 BCL2L11 NNMT CPA6 PALS1 EFNB1 SLC5A5 CX3CR1
CDO1 GRHPR THRA SVIL CTTN BSG TLR6 DNAJB1 AFDN DYRK1A LMAN2 MIP F10 SLC5A11 DSC3 DPEP3 LGR4 UPK3A CD52 NMU GREM1 PPP1R12A STX4 ATP1A1 S100A6
DRD2 CES5A CASP7 AADAT SLC30A1 SPRY1 CHST3 OLR1 IFNA21 HDAC11 USF1 MC4R VDAC1 PPA1 RCC1 CXCL16 CSF1R RACK1 CASK GSTT1 FKBP1A OSR1 BDH1 ROS1 KCNE2
BCKDK CYP2C19 ATP1A4 DOT1L ROCK1 GOLPH3 CRH LDHB AATF DPP7 NBL1 ROBO2 PPP1CC SUMO2 MNX1 BBS2 PLA2G6 IRF7 SUMO3 PLIN2 VANGL2 MC1R DIABLO MICOS13 CA13
HMBS IGFBP5 ORAI1 SLC4A7 H2AX MRPL58 B4GALT6 MTDH NAT1 DPEP2 SLC22A4 FBN2 RASSF1 NPNT ATP2B1 USP2 SRRM1 MAN1B1 ENAM PI4KB ATXN3 FXYD4 GPSM1 MRS2 HIVEP3
FOXC1 IRAK1 IMPDH1 NDST1 APOC3 UBB ROCK1P1 TOB1 RAPGEF3 CDR1 PPIA PPP6R3 TRAF2 USF2 FKBP5 SSTR4 DDAH2 ITGA8 NCOR1 SLC51A GJA4 ATF3 GHSR MAN2B1 ENTPD1
DMD CUX1 NRTN CADM1 USE1 RGS5 ZEB1 VKORC1 SLC12A6 PPEF1 AZU1 TLR8 LGMN HYOU1 BCAT1 ITGAL BCR GDA STAT5A SULT1B1 IGFBP7 CA1 RETN SDC4 HMOX2
CDON HGS KCNK2 CNDP1 ENPP1 HNRNPK PDHX VAMP2 SFRP4 PHGDH AHI1 CD63 RAB13 SLC6A6 AFF2 CA7 CD276 ZFYVE9 STK39 GSTT4 PRSS1 FADS1 HAS3 ADH1A SIGIRR
ANXA4 PTPRB GRK1 H2AC20 APBB1 C1QBP ARG2 INPP5B H2AC18 H2AC19 HSD17B1P1 FOLR1 SLC5A8 PTK2 IDE CEACAM1 SCTR DACH1 DNPEP NONO MED1 AP1M1 SLC16A10 ANXA13 SLC35A3
PPP3CB PDE4D INPPL1 FGFR4 ARHGAP1 DVL1 CISH SLC28A2 STC2 RYR1 GALK1 PRKX LIN7A LTA NAMPT FAM20C AKAP1 SDCCAG8 SNX2 HYAL2 ELL PDGFRA FMO3 STIM1 CCL4
OGT SHMT2 VCAN DNMT3B BMPR2 NR5A1 PFN2 MMP13 ST6GAL1 CCN3 LORICRIN NR0B2 TKT MC2R THRSP RHEB ESAM CSAD MTSS1 NR0B1 PPP1CA EXOC3 DIO2 H1-10 MAGI2
COMMD5 STS DRD3 FREM2 DPYS SLC12A7 SLC7A6 GPC3 MCAM CHDH SMPDL3B MIXL1 SLC16A7 SLC18A2 F12 ARHGEF1 PPP1CB PTN PGK1 PFN1 RSF1 CXADR KCNA2 DSG1 DLG3
CDA FOXO1 ASIC2 CAMK2G PPP5C BASP1 GCH1 SEMA6C IL18BP POLL CA8 AKAP13 GAMT ICAM3 RBP4 CTCF CYP26A1 HADH TXNRD2 CSN2 CFD GPT2 ENPP3 H4C3 H4C2
H4C1 H4C6 H4C5 H4C4 H4C12 H4C11 H4C9 H4C8 H4C15 H4C14 SH3BP5 H4C13 NOD1 H4C16 PPP2CB ACLY HLA-DQA1 EPCAM FMO4 COQ9 ADH5 LAMC1 SLC26A5 GANC S100A9
COLEC11 RDH5 MIDN DMRTA1 POU6F2 GRM4 ARG1 NAA50 B9D1 EXOSC4 TPM3 CALD1 KCNA4 ALDH2 GCC2 KIR2DL3 WWC1 ITGAV CAPN10 CHEK1 RELB LIG4 DIO3 PLEKHH2 ATM
MGST1 NOCT CPB2 PPP6C PTGER3 SLC41A1 SLCO2A1 RUNX2 NPL FSCN1 MBTPS2 TTC8 PER3 GJC1 CRHR1 CWC15 MAP4K2 PTGDR ITGA6 SMAD6 HTR3B LRRK2 B3GALT4 CCKAR DUT
PKD2L1 APOBEC3G MMP10 TRAC RAB11B HAT1 PLLP ELMO1 C5 C1S SUOX STAT6 DNM1 PPP3CC UROD YES1 OXSR1 HMGA2 SLC39A14 CLDN2 TSHB ACAT1 PPP4C SLC17A3 MAT2A
KCNH2 SPTA1 AKR1C2 IMMT PLCB1 PML TRAF1 NCOA2 CXCL11 KCNN4 MAP2K1 DCDC1 IL6ST TEK AGAP2 ADORA3 RAP1A PHB1 MAF VAMP3 LBR FPR1 NAT8 CLCA1 RAB10
IFI30 CRY1 SRI MLH1 ACOX3 FNDC3A BBS4 ITGA3 HTR1A NPTN AKR1B10 FCGR2B APEH KLHL2 ATG5 CDH5 MGAT3 FGFR3 MKNK1 SLC31A1 SCX MANBA RBMS1 MASP2 MASP1
SNN PRDX1 YBX3 TRADD TFAP2A GLMP ID1 NACA3P RPS27A SELPLG BBS1 AREG BPI AKR1C3 IDH1 CAPN2 CLCN6 HOXA11 ABCC10 SOX9 SHROOM3 CD27 VNN1 WT1-AS MT1A
NUMBL CILK1 CSH2 CPN1 PFKFB3 NAV1 COLQ L1CAM ADSS2 RPIA GAL CD209 SLC25A16 SLC1A1 A4GALT TNFRSF14 ADD3 CD74 PDZK1IP1 FLNA NPSR1 DNMT1 GGCX STK4 NCR3
CD38 ITGB8 HLA-DRB5 PFN4 PABPC1 UTS2B CEBPD SLC37A4 CD163 ITIH4 SCD TXNL4B PRMT1 STAT2 TEF NDUFB9 ROM1 BBS5 ZNF79 DCX FGL2 FZD1 PLXNB1 SCLY PPP1R14A
NME2 CLIP1 PRP4K RTKN ITGB6 CDK20 MT1E ADAMTS1 TBX21 PIP5K1B NR1H3 EGLN2 PDSS2 LIG1 MUC5B LRRC19 PAPSS1 UNG MVK PTK2B SERPINA1 CYP17A1 ACADSB FGF10 CRIM1
C4A TRPM3 SELENBP1 BDNF IRS2 KSR1 RNPEP MSRA CPE AQP10 CYTH1 LARS1 GABARAP TLK1 RAB11FIP2 LMNA MSTN RER1 CNTN5 RAPGEF2 HCN4 UPK1A NEUROD1 RAB25 GLI1
HSD17B7 HEY1 GPNMB GFRA1 TFF3 SNAP23 MARCKS CLOCK DBI ARHGEF7 CHSY3 VEGFC PLK4 CNGA3 GANAB PNLIP CTSE CFLAR CX3CL1 SLC17A1 EPAS1 AMPH CCND3 ZNF77 UGT2B17
SLC16A3 COASY GRB10 PCDH11X VANGL1 KARS1 MAPKAPK2 CHMP1A CEBPB MMP16 BANF1 PRKDC XIAP IARS1 AP1AR HLA-DQB3 TARBP2 ADCY10 HSP90AB1 AKR1C4 NOTCH4 MIR210 AZGP1 TOX ITGA1
WARS1 GRM5 CDX2 MAFB ESRRA OSR2 RAP1B CETP FKBP2 AURKA GAN CFHR1 SLC9B2 STK11 PBK ARHGAP35 NMT1 HSPA4L CYP7A1 ICMT BTC ITGB4 MPP3 ALDH3A2 PNP
BTK PAK2 UBC CD3D AKAP10 MVP PDS5B RAG2 IL2RG DUSP6 PDPK1 PCSK7 PPIF PRDX6 SLC25A11 BMPR1A LRP5 KIF3B CDK6 DSC1 PNOC TMEM11 CACNA1H ARL6 SCN3A
CSH1 SLC1A2 FMO2 GZMA TBX1 SCN8A KCNAB2 ABCG1 PTPRG FMO1 VAV2 DCTN2 TYMP NUCB1 SLC51B ETNK1 DNM1L BLMH FPGT C1QTNF5 FKBP9 SLC4A5 FHL2 BLOC1S6 CCN1
EXT1 VIPR1 TNNI3 IDH3A PCDH11Y ME3 SRSF2 KDELR1 CRYM MAT1A CASP6 PYCR1 FUT1 C19orf48P CNTF CLCA2 HLA-DMA RBMS2 UBA52 UGT2B10 SP3 PROCR PIK3CG HOXC11 S100A1
CHST11 SDC1 LGALS3BP UGT2B15 FABP4 RAB43 CGNL1 KCNK18 OPRL1 SLC5A12 LACTB TEAD2 CLCA4 SPAM1 KCNAB1 MARS1 SLC40A1 TMPRSS2 CFI PIAS1 DHRS9 UCN PLBD2 MFN2 SLC16A4
CORT H1-1 FCN2 FZD4 GJB1 SMARCAL1 SDHAF2 ADORA2B ENTPD2 PTPRN2 BAIAP2 TAGLN ALDH1A1 GRIN2C WAPL UGP2 CSNK2A1 FBLN1 KITLG MMP25 RPS6KA1 CTF1 ANKS6 SNX1 ANO1
HDAC3 CHAT NTF3 RAP1GAP SMOC1 SLC25A17 GCC1 GDF11 PDGFC FGF8 GALM NFKBIB IL6R GPHN KRT5 PDP1 HSPA9 POU3F3 NUMA1 SQSTM1 OSM WNT5A RYR2 RAB1A H6PD
FUT7 STOM TSC22D3 STX16 SUMF2 CPT1A SLC6A13 ADAR SEC63 PALM2AKAP2 BST2 DKK1 LDHC KCNJ4 STXBP2 HPD TGM4 GNE GADD45A PIAS4 ARSB BICC1 MMP12 RXFP2 PLTP
TGM1 TIE1 FA2H ST3GAL4 FPGS NAT2 CD6 PTOV1 FGA LBP PGD NRP2 KCNK4 SLC27A1 TYMS KCNA10 CSPG5 FUT5 TMTC1 PCTP CD8A PRDM2 SPINK1 OXGR1 ZNF17
CKM GSTZ1 NBPF10 GPRC6A RASA1 SLC4A1AP VAV1 MYOD1 DCTD MAP3K13 KIR2DL1 FLOT1 FCSK MAP3K20 NEXN PPIB DNAJA1 CTSG RNGTT PTCH1 VLDLR XPR1 CD22 BMAL2 FLI1
RGS3 MAN2A1 ZKSCAN7 PAX4 S1PR2 SLC13A5 RAB2A GRN GIP SLC6A18 JMJD6 GNPDA1 WNT1 CAMK2B SLC2A12 INSL3 ETFA MUC2 PODN ATP2A1 HNRNPA1 SNX27 ID2 ACOX2 PLOD1
S100B CNTN2 BEAN1 HCN2 ITGB7 S100A10 SULT2B1 ALLC ADAMTS16 TOMM20 SMS SLC23A2 PARK7 MAP3K11 PLA2G10 RBM10 PIK3CA APOD SHB GYG1 STK25 PSENEN NEU3 MC3R SHBG
UBP1 CASP2 PTBP1 DBT KLF15 CNTLN POU3F4 GUCY2D SMPD2 WDFY2 SLC8A2 GADD45G HAX1 SLC7A5 USH2A PLXNA1 PLS1 QPCT KLK7 NPR2 ERBB4 ZYX TMSB4X CR2 GIPC1
GSTO1 SRF SCAP POLR2A ABTB1 FBP2 SLC5A6 AHRR TGFBI KLF6 CLIC1 PTPN2 S100A8 ATXN2 SUMO4 NT5C1A MYO10 BMP1 PDXK MAMDC4 C1R ENPP6 HTRA1 IDS ELOC
AKR1C1 SLC27A2 MAN1A1 DSC2 BCAM IDH3B SLC22A25 NOG MACROH2A1 POLDIP3 ABCC11 FREM1 PSPN PDYN CFL1 TACR1 LRIG1 UCK2 SOS1 TACSTD2 BCAP31 WFS1 TIAM1 MITF FKBP7
PIN1 IFT140 DMPK PAX5 EHHADH AKT2 ETV5 BLM SLC4A3 PTPRA GDF5 GRM2 FABP3 BCO1 GNB3 PEX19 COX4I1 HBG2 MACROH2A2 ZNF540 POLK OSMR PLAUR DLK1 ASPNAT
IFT20 CCL20 MC5R CERS2 CRABP2 SOCS1 ATF2 ANOS1 SLC17A5 CAMKK2 RASGRP1 GLYAT YWHAE ARF5 SMARCA4 COL17A1 PTPN6 NALCN TFAM CD81 RGS6 RFX1 DNASE2 GNRHR2 SLC36A2
EFNB2 FKBP6 HCFC1 SLC39A2 IMPDH2 CXCL14 RIPK4 EMX2 TOP3A UPK1B NOTCH3 ARHGEF16 PTPN13 IDH3G SUMO1 IGFBP6 SKAP2 EGLN1 S1PR1 BORA GLIS2 REXO1L1P GNPAT TYK2 FGF4
SH3GL2 DDX19B MAP3K15 ASPSCR1 EHD3 TMPRSS15 LUM FUCA1 CD47 PUS3 ALDH1B1 EPHA2 CENPE DLST CCNA2 CD7 LCMT2 FAT1 ABCG8 SMURF1 INA GRIP1 FRK PSPH VILL
ITGA5 ZNF83 SFRP1 LTBP1 IFNA13 LEAP2 CYP27A1 NOX3 HSPB8 FZD8 HJV IMPA1 SLC4A11 CCR7 FKBP3 BTNL2 HVCN1 MSH2 SKP1 SI SRRM2 CLDN15 TCN1 GRIN2D STXBP1
IFT81 SLC24A3 MXI1 TNFRSF21 SNX8 KCNA6 MKI67 RBBP9 SLC6A12 GTF2B FKBP10 CERK ENPP7 SLC36A1 MKRN1 SOST MARCHF7 NPM1 RBFOX3 NDUFB8 SERPINE2 FMO6P IFT54 USH1C ERBB3
PNPLA6 MGAT2 IRF6 SAG FADS2 PDSS1 SUMF1 H2BC7 H2BC4 MIB1 MYO1C ARSL BZW1 TFG TLE1 ADIPOR1 AVPR1A TPSG1 RPS6KC1 PRDX2 CD69 LAMC2 HNRNPC MT1G BTD
SLC46A1 UBE2Q2 GPC4 ACOT13 HGD IL11 MAP3K10 DAND5 PGM1 EEF2K TADA3 TRPM8 AXIN1 ULK1 GPX2 TFDP2 TNS3 PVR TDG ACTN1 PGPEP1 NMUR1 PIPOX XPA ARHGAP32
H2AC14 H2AC7 LNPEP KPNA2 ABHD16A PANX1 RRM2 LGALS9 H2AC12 SFRP2 CES2 FCAMR H2AJ CHRFAM7A MFAP5 ADD2 MTFP1 TMEM60 KIF11 MPG SIX4 SLC1A3 GSTA5 CCNI DGKE
CD164 MAGT1 SLC25A20 SCP2 PEDS1-UBE2V1 AS3MT PEDS1 H2AC17 KCNJ15 ENPP2 H2AB1 UGT2A1 H2AZ2 H2AB2 SEMA4D ASPA IFITM3 SCCPDH WAS RAPSN PMS2 H2AC11 CCNB1 GNMT BEST3
FGR SLC1A6 ATP6AP1 KCNQ2 ZMYND10 FUT6 PLN PDE4B FUS IFNAR2 UROS HEPH RAB3A KHDRBS3 FGF19 MAZ NBPF1 WDR72 H2BC1 UGDH CTBP1 COLEC10 DDR2 AVPR1B H2AC8
H2AC4 HCN1 SLC5A7 ADCY3 ADCY9 SULT1E1 KLF4 SNRNP70 SEPTIN5 ZHX1 PSMB10 OSBP B4GALNT2 GSTO2 POLB ZNF699 LDHAL6B DYNLL1 SRM FOXL2 CD226 LARGE2 GRIN3A CD300LD KIT
ACSS2 SLC43A2 IRAG1 CC2D2A SLITRK1 SIM1 MFGE8 AK2 VAMP8 SPSB1 ILF2 COL2A1 SPINT2 CYP2C18 GHRHR KIF12 NCK1 MGAT4B MIR17 SNAPIN STX1B CXCR5 C1RL RFC2 LTA4H
FABP6 KCNJ5 PKD1L1 HYAL1 OPA1 CSTB ACVRL1 BPHL BLVRA HLA-DQA2 GP9 LPAR2 NAPA SIRT3 ATG7 TECRL GLCCI1 SLC25A10 PNN RND3 CAMP PACSIN2 THBS4 SUCNR1 NFASC
DTNB KISS1R GPR4 MYCN RBP2 TRPV3 RGS19 UCK1 BMP6 SLC5A9 PIK3CB VAPA UNC5B CD58 HCK FAM20A CIITA UCKL1 WNT2 GPC1 CFAP74 PNPLA2 DSPP HAGH TXNL1
MIR217 SNAP91 NOTO CYB5R3 LIPI HNRNPDL CLMP HOXA9 PXK RNF139 NF2 MPL TRPS1 VASH1 BRI3BP DUSP8 LIMK1 ZNF436 PCSK9 TLN1 PLEKHA7 IL1R1 FAT4 WDR11 FEN1
SDHD ACADL H1-5 NCSTN DAP VCP SLC30A4 MT1B CXCL13 SH2D4A DARS1 XYLT2 HLA-DPB1 TIMELESS BBS12 IRS4 H2BC26 BAG1 NT5C H2BC18 HRH1 PCSK5 ACVR2A P4HTM RELL1
MAL2 GPR39 MAD2L2 HDAC2 CHD4 H2BC9 GALC VIPAS39 MAP1LC3B P2RX3 H2BC5 PIR MXD4 CARTPT IL5RA AKR7A2 ENTPD8 PAPPA QARS SRSF1 SRR ANXA11 ZNF222 CALU HTT
LAMA4 PSMB4 KLK6 PGAM5 ASAP2 MT1F MVD EPB41L1 MYL11 PRKG2 SKP2 PLA2G15 ALDH1A2 CASP10 SLC7A11 ATP6V1A SERP2 CLDN10 TRAF5 KLK4 ASCC3 CNTN3 PPL PITX1 NR2F2
WDR83 BAD PDC MLXIPL GCLM PAX6 BBS10 GRIA4 TLE4 XRCC6 AQP12A RARB MAVS IFIT1 RPSA DOK6 GPER1 ESCO2 CYTH2 CHKB DUSP16 ID3 SRGN MYOG MCAT
HDGF MPDZ MLYCD PSD IL4R SLC2A11 RAB17 NME1-NME2 CRKL ASPN NACA KRT1 FGF3 APC CLDN6 SYNE1 NR2F6 PRKAG2 NMS GALT AIM2 CUL2 DYRK1B NAGS ZBTB14
MGAT4A PCYT1A TYRP1 SCN2A TIMP4 CYP3A43 RTN4R ST6GALNAC3 PROM2 TMPRSS11D RAB11FIP1 NELFCD ACSL1 UGT2B11 NR1D1 RAB5B PKD2L2 TNXB RALB MMP11 FXYD7 BIRC2 PDP2 GREM2 LGALS8
DOK4 PPARGC1A HOXC8 LY6E CAMLG RAB7A DR1 EFNA5 MYB WNT10A CPT2 SLC25A6 FGB FGF9 FPR2 ELOB SLC6A11 CD1C LALBA SIRT2 TNXA IGLC1 CDH13 MT1X GYPE
GJD2 GNB5 TCF4 SIRPA CDK17 PSMB9 AZIN1 CYP19A1 HMGB2 SH2B3 GH2 CD320 PRIM1 OAZ1 PEG10 ALAS2 PTPRZ1 RAE1 HS3ST1 CGB3 SLC12A4 CGB8 KCNK9 NXF1 DTYMK
CASP4 RHOA MYH6 RP9 CORO1A ELF5 PTPN14 IL7R ACO1 DGKD GLIS3 ME2 G6PC3 GTF2I PSMB8 TEC FUCA2 SMO CYP3A7 SLC45A2 TPI1 CDH11 DHDH LIPG TRAK2
RNASE2 RAPH1 RNF112 TRPV2 NDUFS3 TPT1 SLC7A10 CDK18 IFNA10 HOXA1 PFAS AXIN2 FCER1G OPRK1 TUB MELTF F11R LNX1 XAF1 LRP8 CYP4F12 MYL12A RUNX1 PPM1A TRIM25
VEGFB FLT4 ANP32CP GML ZP3 KIF5C FETUB FMO5 TCIRG1 ABCC12 ADCY8 AP2S1 WASL TIMM44 CDC25A MYO7A NDRG2 MLPH ST3GAL1 CSNK2B CEL FRZB FNIP1 BIRC3 NUMB
BSN CTNND2 TRPM4 ARF4 SH2D1A UPB1 PCDH12 CLEC1B LITAF RPL13A LUZP6 CORIN NOXO1 VIL1 MTNR1A FAAH MSLN CCR3 PDS5A RELT FSTL3 PARD3B CSF3 RPN2 PROC
NANOG MGST3 TFCP2L1 KRT32 KIF26B PCNT ANGPTL4 PNMA2 CHRNE DOK1 SALL4 WDR20 SPINT1 NMUR2 UNC5C PTGES2 SH3BGRL3 DROSHA CNGB3 ADAM8 P2RY6 PHF12 EPHA4 LRP6 INPP5D
PIGF IRAK1BP1 PLIN3 GATA4 THBS2 DDI2 OIT3 SMAD5 TMSB10 KCNC1 MEGF6 CRX COL8A1 CSN3 ST3GAL3 SSX2B ATF1 FBXO25 CGB7 REV3L FBLN2 MTMR3 RGCC NAGK SEMA3F
CARM1 RPN1 THTPA OR3A1 DHODH SIM2 PON2 SLC36A4 ARL13B PHLDA1 SPTLC1 GFRA2 NTHL1 COA8 CHM CDHR5 VKORC1L1 SPTAN1 YPEL5 CGB5 MAPK11 OR1L6 ANKS3 TMEM174 NUDT14
KRT14 JUND GPAT3 DSG3 P3H1 PLA2G7 EYS ACAN CRYGD RGL3 IMPA2 VPS29 PLAAT1 HNRNPF ATP2B2 DPP9 UBTF KIF1B BRD7 CIB1 GSTM3 AADAC ZC3HC1 RUNX1T1 SCGB2A1
CLN3 MAPRE1 PTPRR TNFRSF10B NIPSNAP1 HSPE1 UCP1 SON WRAP73 FRS2 UGGT2 UTRN KDM6A EPHB1 IL15 MYOZ2 AGFG2 DIAPH1 WFDC8 MAPK7 JAG2 HLF CLDN5 SLC25A3 PENK
PARG PDIK1L BCS1L PKIA RPGR CCNG2 PPIC AMPD1 ZRANB2 CCR6 ACD YWHAZ SNRNP40 EMC3 TSPYL2 NME4 PRDM16 IRF2 IL5 MAGI1 PTGES3 ABCC9 BTG2 ADGRF1 NAAA
ALMS1 ST8SIA4 PDE3A CCL21 PSCA CAMK4 FZD2 PICK1 GPRC5B MYO3A RANBP9 SLC25A5 ITGAE ERV3-1 KLHL35 IGBP1 SNED1 ANGPTL3 SLC16A9 GSTM4 GSTM5 PLIN1 CCNL2 PABIR1 AMMECR1L
AK9 SPNS3 DIRC3 DHX35 COX16 ACOT6 ZNF600 TPO GBP1 UPK2 LDB3 CHST8 IFNGR1 SDHA DNAJB9 LGALS7B SOX2 PPM1K OSCAR NSUN2 BRCA1 SLC15A4 SLC67A1 GZF1 MSH6

Gene list: kidney
1: One of a pair of vertebrate organs situated in the body cavity near the spinal column that excrete waste products of metabolism, in humans are bean-shaped organs about 4 1/2 inches (11 1/2 centimeters) long lying behind the peritoneum in a mass of fatty tissue, and consist chiefly of nephrons by which urine is secreted, collected, and discharged into a main cavity whence it is conveyed by the ureter to the bladder. 2: Any of various excretory organs of invertebrate animals. (BRENDA Tissue and Enzyme Source Ontology, BTO_0000671)
